# positive regulation of mechanosensory behavior

Organism: Caenorhabditis elegans
Source: Gene Ontology annotations
Aspect: biological process
Evidence codes: IGI genetic interaction

Any process that activates or increases the frequency, rate or extent of mechanosensory behavior.

Genes annotated directly (9):
- mec-4 (Degenerin mec-4): involved in, IGI with mec-5 PMID:8692859; IGI with mec-6 PMID:8692859; IGI with mec-7 PMID:8692859; IGI with mec-10 PMID:8692859; 3 more
- mec-7 (Tubulin beta-1 chain): involved in, IGI with mec-5 PMID:8692859; IGI with mec-4 PMID:8692859; IGI with mec-12 PMID:8692859; IGI with mec-15 PMID:8692859
- mec-2 (Band 7 domain-containing protein;Mechanosensory protein 2): involved in, IGI with mec-5 PMID:8692859; IGI with mec-6 PMID:8692859; IGI with mec-4 PMID:8692859; IGI with mec-12 PMID:8692859
- mec-9 (Kunitz/Bovine pancreatic trypsin inhibitor domain protein): involved in, IGI with mec-5 PMID:8692859
- mec-15 (F-box/WD repeat-containing protein mec-15): involved in, IGI with mec-5 PMID:8692859; IGI with mec-7 PMID:8692859; IGI with mec-4 PMID:8692859; IGI with mec-12 PMID:8692859
- mec-12 (Detyrosinated tubulin alpha-3 chain): involved in, IGI with mec-5 PMID:8692859; IGI with mec-6 PMID:8692859; IGI with mec-7 PMID:8692859; IGI with mec-4 PMID:8692859; 2 more
- mec-14 (NADP-dependent oxidoreductase domain-containing protein): involved in, IGI with mec-5 PMID:8692859; IGI with mec-6 PMID:8692859
- mec-10 (Degenerin mec-10): involved in, IGI with mec-5 PMID:8692859; IGI with mec-6 PMID:8692859; IGI with mec-4 PMID:8692859
- mec-6 (Mechanosensory abnormality protein 6): involved in, IGI with mec-5 PMID:8692859; IGI with mec-4 PMID:8692859; IGI with mec-10 PMID:8692859; IGI with mec-12 PMID:8692859; 2 more

Identifier: GO:1905792
Synonyms: positive regulation of behavioral response to mechanical stimulus; positive regulation of behavioural response to mechanical stimulus; positive regulation of mechanosensory behaviour; up regulation of behavioral response to mechanical stimulus; up regulation of behavioural response to mechanical stimulus; up regulation of mechanosensory behavior
Parent terms: is a positive regulation of response to external stimulus; is a positive regulation of behavior; is a regulation of mechanosensory behavior
Regulates: positively regulates mechanosensory behavior
